Organism: Mus musculus
Source: RegNetwork

Targets (31):
Arrb1, Atf3, Atg7, Btrc, Cdkn1a, Cers2, Crebbp, Cul3, Cyp2a5, Ddit3, Eif2ak1, Eif2ak2, Eif2ak3, Eif2ak4, Fos, Gsk3b, Gsta2, Gsta3, Hmox1, Jund, Keap1, Maf, Mafg, Mafk, Nqo1,
Nrf1, Prkch, Ptma, Ubc, Ucp1, Ugt2b1

Regulator: Nfe2l2 (nuclear factor, erythroid derived 2, like 2)
